Set: Delayed Vaginal Opening MP:0002636
Species: Mus musculus
Database: Enrichr library MGI Mammalian Phenotype Level 4 2024
Set type: genes associated with a phenotype
Resource: http://www.informatics.jax.org/

Genes (23):
Arb2a, Bmi1, Chd7, Col1a1, Ghr, Gnrh1, Gnrhr, Hsd17b1, Kiss1, Kiss1r, Lhcgr, Magel2, Ncoa3, Nhlh2, Npr2, Nr2c2, Nr2f2, Nsmf, Olfm1, Prl3d1, Sp4, Tac2, Vgf
